Organism: Homo sapiens
Source: miEAA, miRTarBase mature

microRNAs (13):
- hsa-miR-124-3p
- hsa-miR-1976
- hsa-miR-2682-3p
- hsa-miR-4279
- hsa-miR-4722-3p
- hsa-miR-526b-5p
- hsa-miR-6727-3p
- hsa-miR-6747-3p
- hsa-miR-6781-3p
- hsa-miR-6819-3p
- hsa-miR-6869-5p
- hsa-miR-6877-3p
- hsa-miR-8062

microRNA set: DDX51
